Transcription factor: VDR (vitamin D receptor) (part 1 of 4)
Species: Homo sapiens
Database: UniBind robust binding sites
Method: ChIP-seq peaks with a well-placed motif match, within 1000 bases of a transcription start site; from most of the collection's experiments

Genes with a site, most supported first (10308):
B3GNT2, TRIM56, RELT, PRELID3A, SP100, TRAK1, RNF5, AGPAT1, ABL1, MTF1, ENSG00000230955, AKIRIN1, AC087239.1, ENSG00000289928, PRR13, ENSG00000257379, ZNF84, ZNF84-DT, COX5A, WDR81, MIR22HG, SLC25A35, GPATCH8, AC145207.2, ADGRE5,
EGLN2, VRK3, ZNF473, MIR3681HG, DUSP11, HMGN1, XBP1, Z93930.2, ENSG00000240875, SCOC, ENSG00000196951, PDSS2, TBP, OSR2, PABPC1, LRRC8A, RP2, NSDHL, CETN2, IKBKG, PLEKHN1, ARHGEF16, XKR8, AL512288.1, NFIA-AS1,
GADD45A, LAMC1, ENSG00000258082, AC022387.2, NXF1, VPS51, NEAT1, ENSG00000278050, ENSG00000278144, USP2-AS1, PAN2, LINC02453, WSB2, MRPS31, AC069368.2, CYP1A1, FLYWCH1, FBXO31, MAP1LC3B, LINC03146, ENOSF1, ENSG00000177337, PHLPP1, NDUFS7, ZNF555,
TLE6, ZNF44, YJU2B, MIR4530, ZNF180, ZNF584, ENSG00000232098, DTNB, ENSG00000290100, PCBP1, PCBP1-AS1, ENSG00000237753, SYS1, SYS1-DBNDD2, CYP24A1, LINC00659, CR559946.1, CCDC174, PTPN23, PTPN23-DT, CAMP, GK5, LOC105377261, SMARCA5, ENSG00000245112,
PRMT9, CETN3, CETN3-AS1, TPMT, KDM1B, ENSG00000227706, AL713998.4, IBTK, DYNLT1, RPA3, UMAD1, ENSG00000283549, AGFG2, ENSG00000273297, MED30, PLEC, TOR2A, TPRN, WAS, PHF8, ENSG00000287587, DYNLT4, BTBD19, ENSG00000290041, CDKN2C,
FAF1, RBM15, RBM15-AS1, SLC16A1, ENSG00000226419, MCL1, ADAR, RUSC1, RUSC1-AS1, DUSP23, DENND1B, DTL, INTS7, NSUN6, APBB1IP, SNORD3J, CHCHD1, ENSG00000288823, PTEN, NOC3L, SFXN4, AC068580.5, ZDHHC5, FADS2, FADS1,
MIR1908, MARK2, UPK2, HSPA8, ST3GAL4, KCNJ1, GAPDH, APOLD1, LOC100419293, ENSG00000273015, TUBA1A, PCBP2, TESPA1, GLIPR1, TXNRD1, AC084018.2, ENSG00000280138, ENSG00000176124, INTS6, RPS4XP16, INTS6-AS1, TMTC4, ENSG00000289594, NRL, DCAF11,
RIPK3, PTGR2, ENSG00000258653, JDP2, ENSG00000259319, ENSG00000289918, EIF2AK4, RMDN3, SEMA6D, SLC27A2, ARIH1, ENSG00000261423, PPCDC, MIR9-3HG, RN7SL346P, MLST8, FLYWCH2, LINC00921, ENSG00000290183, ARL6IP1, ENSG00000260342, COQ7, COQ7-DT, BCKDK, ZNF843,
CCL22, AC127024.2, KRT35, BCL2, DOT1L, SGTA, DPP9, VAV1, ENSG00000267174, DNAJB1, OCEL1, CEP89, FAAP24, SUPT5H, ZNF225-AS1, ZNF225, MYPOP, PNMA8C, SLC1A5, CARD8, CARD8-AS1, ENSG00000269580, NDUFA3, OSCAR, LILRB4,
ZNF551, ENSG00000269026, RRM2, TP53I3, CCDC121, GPN1, BOLA3, BOLA3-DT, GCFC2, AC005034.6, ENSG00000186854, SULT1C2, SLC20A1, RPL21P34, STAM2, AC079790.2, PTMA, INPP5D, ANKMY1, DUSP28, AP5S1, TPX2, ENSG00000289492, LINC01270, PTPN1,
ENSG00000176659, AATBC, ENSG00000289564, NEFH, AC000035.1, HHATL, QARS1, RPP14, HTD2, ZBTB20, AC026341.1, ENSG00000288896, MSL2, LINC00881, ENSG00000289409, SHOX2, RSRC1, UBXN7, UBXN7-AS1, RHOH, PPP3CA, TRIM2, MIR3945HG, SLC25A4, LINC02217,
GOLPH3, ENSG00000272086, RICTOR, ANXA2R, ANXA2R-AS1, NNT, ENSG00000248092, PDLIM4, RPL36P11, TMCO6, WDR55, LARS1, LINC01485, SERPINB6, PRP4K, AL138831.1, AL139095.5, CSNK2B, GPANK1, TFEB, CNPY3, ENSG00000287825, ATG5, RNA5SP211, MTRES1,
AFG1L, AL138916.1, HNRNPA1P49, PHF10, AL354892.1, AL354892.2, PDGFA-DT, BNIP3P11, ABCB4, PON2, ZC3HAV1, LOC728743, INSIG1, INSIG1-DT, REEP4, EXTL3, AC124067.4, MSC, MSC-AS1, CASC9, RUNX1T1, UQCRB, UQCRB-AS1, OC90, ZFAT,
ENSG00000291308, EXOSC4, AC109322.1, ENSG00000290230, SLC33A2, ZNF252P-AS1, ZNF252P, UBAP1, VPS13A, VPS13A-AS1, AL359710.1, PTPA, AL161785.2, SLC34A3, ENSG00000282840, MID1IP1, AF241728.2, FGF13, MTND2P28, MTND1P23, ENSG00000186301, CROCCP2, C1QA, ENSG00000289692, AUNIP,
AL033528.2, GPATCH3, AL354702.2, ERI3, YIPF1, DYNLT5, CTH, ZRANB2, ZRANB2-DT, SPATA1, GNG5, TAGLN2, CD244, AL592295.4, AL592295.5, HSPA6, TPR, ODR4, REN, G0S2, TRAF3IP3, KCTD3, EPRS1, LINC01736, TOMM20,
SNORA14B, WDR37, IDI1, MIR1915, ARHGAP12, ENSG00000259869, HNRNPF, WASHC2A, WASHC2EP, ZNF503-AS2, ENSG00000280560, NDUFB8, ENSG00000255339, ARMH3, PDCD4, ENSG00000203497, PHLDA2, SYT9-AS1, MIR6745, RPLP0P2, ZFTA, NUDT8, PDE2A, PDE2A-AS1, WNT11,
BTG4, MIR34C, MIR34B, BCL9L, CENATAC, ENSG00000255121, AP000926.2, ABCD2, ACVRL1, AAAS, LINC02381, CTDSP2, LOC105369908, NR2C1, SSH1, ALKBH2, BICDL1, MSI1, ENSG00000286586, ENSG00000278973, ENSG00000280444, ENSG00000237879, RUBCNL, MYCBP2, LOC127898562,
IPO5, LAMP1, ADPRHL1, GMPR2, NEDD8, NEDD8-MDP1, LOC105370489, ACTR10, GPHN, AL359232.1, IRF2BPL, AC007686.3, ADCK1, KCNK13, EVL, ENSG00000258620, RNA5SP390, TMEM62, SHF, AC051619.8, LINC03065, ENSG00000290666, EFL1, SAXO2, HDDC3,
ENSG00000255198, CORO7-PAM16, CORO7, TXNDC11, ENSG00000262420, SH2B1, ATP2A1, SRCAP, SRCAP-AS1, PYCARD, LINC02169, CFAP20, ENSG00000260927, RNU1-123P, ENSG00000260420, AC134312.6, TLCD1, PEX12, CCL3L3, HSD17B1-AS1, HEXIM2, ENSG00000224505, KPNB1, KPNB1-DT, PCTP,
CUEDC1, SMARCD2, UBALD2, TMC6, AC139530.1, ENSG00000262660, MRPL12, MAFG, SLC16A3, ENSG00000250933, SEH1L, ROCK1, NEDD4L, C2CD4C, ARHGAP45, CHAF1A, SEMA6B, ENSG00000290068, ZNF700, ENSG00000267179, MPV17L2, PDE4C, IQCN, TSSK6, NDUFA13,
ENSG00000258674, ZNF254, AC092279.1, IGFLR1, SIPA1L3, WDR87, EML2-AS1, ENSG00000249210, KDELR1, DKKL1, FCGRT, KMT5C, AC020922.4, KLF11, RDH14, RPLP0P6, SPRED2, C2orf42, FBXO41, MTHFD2, LBX2, LBX2-AS1, PCGF1, DOK1, TGOLN2,
ENSG00000290110, KANSL3, ENSG00000290119, MIR1302-3, ENSG00000287165, WASH2P, FAM168B, RND3, WDSUB1, IFT70B, GLS, CFLAR, ICA1L, ESPNL, ACTL10, ENSG00000215440, ATP5PF, GABPA, USP16, AF129075.2, ZBTB21, ZNF295-AS1, ADA2, IGLV7-46, LRRC75B,
OSM, LARGE1, NCF4, LOC730668, CDPF1, ENSG00000289858, TYMP, AZI2, ZCWPW2, ENSG00000283563, OXSR1, DHX30, RASSF1, RASSF1-AS1, ABHD14B, DCP1A, ADPRH, ENSG00000272967, MIX23, TPRA1, SERP1, EIF2A, SENP2, LINC02026, RNF4,
PDS5A, IGFBP7, AC111197.1, COQ2, ARHGAP24, TRMT10A, TRPC3, TRPC3-AS1, ETFDH, C4orf46, WWC2, WWC2-AS2, CYP4V2, FLJ38576, TARS1, ENSG00000249572, IL6ST, IL6ST-DT, CENPH, ENSG00000280187, ENSG00000285804, FAM151B, FAM151B-DT, LNPEP, AC009126.1,
PAM, NUDT12, SLC25A46, ENSG00000197536, ENSG00000283782, TXNDC15, GM2A, NOP16, HIGD2A, ENSG00000279821, ZNF354A, HNRNPH1, MGAT1, ENSG00000280161, TRIM41, MIR4638, SERPINB1, TRIM38, LTB, BLTP3A, MAPK13, TREM1, MRPL2, KLC4, VEGFA,
AL136131.3, HSP90AB1, B3GAT2, ENSG00000219669, CYB5R4, MAN1A1, AL078600.1, FUCA2, KATNA1, TMEM106B, HDAC9, SUMF2, GNAI1, TECPR1, TRRAP, ENSG00000228393, KMT2E, ENSG00000239569, HBP1, ENSG00000242588, ENSG00000273270, CYREN, AC083862.3, TRIM24, CHPF2,
MFHAS1, ENSG00000248538, FHIP2B, BMP1, MIR6876, EBF2, LOC107986935, YTHDF3, ENSG00000270673, MYBL1, IMPA1, ENSG00000202360, NDUFB9, TATDN1, KANK1, HRCT1, FRG1HP, QNG1, AL353752.2, FBP1, TRMO, AL499604.1, NANS, RPS15AP27, KIAA1958,
ENSG00000230185, PHPT1, SSNA1, ANAPC2, EXD3, NOXA1, MSL3, ENSG00000228232, RN7SL732P, CCNB3, TAF9B, LOC101928495, NADK, HES5, AL139246.5, MAD2L2, DRAXIN, LOC107985101, LOC105376805, SDHB, CDA, ENSG00000231978, ELOA, FGR, TRNAU1AP,
PUM1, KHDRBS1, PHC2, ENSG00000233246, ZMYM1, C1orf216, LOC100128362, AL391730.2, ATP6V0B, ENSG00000285649, AL592166.1, SNORD55, PRDX1, CC2D1B, AL513218.2, CPT2, NDC1, ENSG00000237352, LINC01748, MIER1, NEGR1, RTCA, ENSG00000224616, PSMA5, SIKE1,
AL592494.1, RNVU1-2A, RNVU1-27, RPLP0P4, S100A2, DENND4B, ENSG00000289935, TPM3, TDRD10, SHE, MUC1, THBS3, MTX1, BGLAP, SNHG28, LOC124904434, AL831711.1, KLHL20, COP1, ENSG00000236021, EDEM3, UBE2T, MYBPH, AC244034.2, CD55,
RCOR3, BATF3, PTPN14, KCNK2, TLR5, LOC124904522, NVL, TMEM63A, LINC01703, ENSG00000270598, ITPKB, GUK1, RNA5S12, RNA5S13, CXCL12, WASHC2C, ENSG00000290460, LOC105378305, ADO, AC067751.1, DNA2, DDIT4, DDIT4-AS1, BMS1P4-AGAP5, GLUD1P3,
BMS1P4, ENSG00000290737, CERNA2, FRAT2, ENSG00000225850, BTRC, NFKB2, RASSF7, LMNTD2, CD151, CTSD, AC068580.1, ENSG00000250644, AMPD3, HSD17B12, ENSG00000254780, RASGRP2, SYVN1, POLD4, AP003419.2, PITPNM1, C11orf24, LOC105369363, ATG16L2, ENSG00000285693,
P2RY6, C2CD3, PPME1, ENSG00000255326, COX6A1P4, ENSG00000270202, PTS, REXO2, SIK3, AP000936.1, DDX6, AP004609.3, RN7SL688P, ESAM, ESAM-AS1, ROBO4, NFRKB, PRDM10, PRDM10-DT, MLF2, LDHB, ENSG00000285854, STK38L, ENSG00000289229, ENSG00000289046,
LLPH, LLPH-DT, MDM2, CEP83, CEP83-DT, NDUFA12, ARL1, RNU7-94P, GPN3, FAM216A, VPS29, RAD9B, ENSG00000278993, DYNLL1, SRSF9, OGFOD2, ABCB9, ENSG00000256028, ENSG00000279071, FBRSL1, ZNF140, XPO4, ALG5, SLC25A30, ENSG00000251015,
SUCLA2, NUDT15, KLF12, F10-AS2, TMEM255B, ENSG00000259003, ENSG00000259054, LTB4R, AL139023.1, SCFD1, NFKBIA, SUSD6, COQ6, FAM161B, ABCD4, ANGEL1, ENSG00000275134, KATNBL1, ANKRD63, GABPB1, ENSG00000244879, GABPB1-IT1, USP8, ARPP19, USP3,
SNUPN, ENSG00000260235, SKIC8, AC090607.5, NGRN, UNC45A, LINS1, ASB7, MCRIP2, WDR90, ENSG00000228201, MRPS34, EME2, RNF151, SNORA78, NTHL1, TSC2, ECI1, LOC101929566, LOC105371062, UBALD1, SOCS1, POLR3E, ZKSCAN2, ZKSCAN2-DT,
AC133550.3, ATP2A1-AS1, SPNS1, ENSG00000261067, C16orf54, AC009133.3, MAZ, AC009133.2, CD2BP2, ENSG00000260219, TBC1D10B, ZNF768, ENSG00000278922, ZNF785, AC093249.2, DNAJA2, DNAJA2-DT, OGFOD1, NUDT21, TK2, CKLF, CKLF-CMTM1, CMTM4, AC027682.5, ENSG00000261884,
ATXN1L, WDR59, IRF8, FENDRR, ZC3H18, ENSG00000289151, RNF166, SREBF1, ALDH3A2, LGALS9, AC010761.6, NUFIP2, CCL3, SMARCE1, AC073508.3, C17orf113, CAVIN1, ETV4, TMEM101, ACBD4, WNT3, PNPO, ENSG00000234494, ENSG00000262759, RSAD1,
DDX5, CEP95, AMZ2P1, AMZ2, AC005332.1, AC007780.1, AC120024.1, MCRIP1, ANAPC11, ALYREF, MILIP, AC124283.1, ZNF24, MADCAM1, ARID3A, ADAMTSL5, ATP8B3, MRPL54, ZBTB7A, INSR, ATG4D, DNM2, MIR638, ECSIT, LYL1,
CLEC4OP, ENSG00000288618, ABHD8, MRPL34, PGLS, PGLS-DT, PIK3R2, ENSG00000268173, LRRC25, REX1BD, WDR62, THAP8, SIRT2, NFKBIB, ENSG00000279759, ERF, ZNF227, TOMM40, ENSG00000267282, ZNF114, BCAT2, KASH5, LOC101928295, POLD1, SIGLEC17P,
ENSG00000268889, SIGLEC6, ZNF614, ENSG00000249189, PPP6R1, ZBTB45, ENSG00000236008, AC007314.1, DNAJC27, DNAJC27-AS1, ABHD1, LINC02898, TTC7A, MCFD2, ERLEC1, ENSG00000115239, RTN4, LOC100129434, PUS10, PEX13, AC005041.3, AC022210.2, CD8A, MTLN, AC017002.6,
STEAP3, ELOAP1, ACVR1, FASTKD1, ATP5MC3, NFE2L2, AC079305.1, SATB2, CYP20A1, ENSG00000289294, ENSG00000229647, IDH1, CATIP-AS1, ENSG00000288819, TRIP12, FBXO36, MIR4777, ARL4C, HDAC4, HDAC4-AS1, RASSF2, GPCPD1, LINC01431, LOC124904965, ENSG00000286117,
ACSS1, ZNF337, ENSG00000226465, PXMP4, TP53INP2, TGIF2, TGIF2-RAB5IF, ZHX3, SLPI, SLC35H1, LOC124904917, SULF2, RNU6-919P, RTF2, ATP5F1E, ENSG00000289837, PHACTR3, ENSG00000225978, HAR1B, ENSG00000274915, ARFRP1, ZGPAT, ENSG00000273154, ZNF512B, ITSN1,
ENSG00000288593, TRAPPC10, PPM1F, IGLV4-69, SGSM1, DRG1, EIF3D, ENSG00000228620, ENSG00000286144, ADSL, ENSG00000284431, EP300-AS1, SREBF2, GTSE1, GTSE1-DT, TBC1D22A, SYCE3, RPL23AP82, MTMR14, CMTM7, CLASP2, AC099541.1, GASK1A, ENSG00000252410, ENSG00000227398,
ARIH2, ARIH2OS, DALRD3, ENSG00000207922, GNAI2, ACY1, SUCLG2, SUCLG2-DT, FAM86DP, LINC02018, GBE1, CIP2A, DZIP3, ARHGAP31-AS1, SLC49A4, HSPBAP1, RUVBL1, RPN1, CPNE4, LOC102724019, RASA2, DIPK2A, RAP2B, AC117394.2, ENSG00000289885,
LEKR1, GOLIM4, AC069243.1, PARL, RPSAP31, ENSG00000283765, TMEM41A, TMEM41A-DT, ENSG00000226435, ENSG00000291192, STX18, STX18-AS1, SH3TC1, CD38, ANAPC4, UGDH, UGDH-AS1, RUFY3, MTHFD2L, AC093677.2, AC092674.1, ENSG00000248019, FAM241A, MAD2L1, ENSG00000250938,
ANXA5, RPS3AP18, TMEM192, ENSG00000198948, HMGB2, ENSG00000288728, CDKN2AIP, LINC01262, ZNF622, ENSG00000289112, ENSG00000248693, TTC23L, TTC23L-AS1, NADK2, NDUFS4, PLK2, JMY, ERAP1, GIN1, PPIP5K2, DCP2, CDO1, SLC12A2, SLC12A2-DT, CD14,
CSNK1A1, G3BP1, LINC01932, NHP2, ENSG00000289726, ENSG00000290043, MGAT4B, LINC01962, ENSG00000250222, H1-4, VWA7, DAXX, NUDT3, ILRUN-AS1, ZNF318, ENSG00000287055, MAD2L1BP, MRPS18A, FBXO9, LOC128031835, LRRC1, LRRC1-DT, EEF1A1, HMGN3, HMGN3-AS1,
UBE3D, SNAP91, ENSG00000213204, CFAP206, PM20D2, PM20D2-AS1, UBE2J1, RRAGD, PNISR, ENSG00000228506, HACE1, ENSG00000271099, AMD1, SLC60A2, SLC60A2-DT, ASF1A, RNF146, ENSG00000226149, AKAP7, HBS1L, LOC124901405, EPM2A, AL023806.1, ENSG00000289851, MTHFD1L,
IPCEF1, SCAF8, ZDHHC14, AL117344.2, SNX8, AC072054.1, ANKMY2, BZW2, FAM221A, AC006026.3, HOXA13, ENSG00000243766, ENSG00000276609, ENSG00000188185, CDK13, ENSG00000259826, OGDH, ZMIZ2, LINC03211, AC099681.2, ENSG00000291153, PMS2P4, CCDC146, ENSG00000214439, ENSG00000291121,
TMEM243, Y_RNA, BAIAP2L1, PCOLCE-AS1, EPHB4, CUX1, SYPL1, KLHDC10, STMP1, FMC1, FMC1-LUC7L2, ZNF767P, ENSG00000233038, AGPAT5, ENSG00000249898, PPP1R3B, NEIL2, CTSB, ENSG00000255144, FAM86B1, AC145124.1, ENSG00000271654, DOK2, ENSG00000253125, TNFRSF10A,
TNFRSF10A-DT, NKX3-1, AC107373.3, KCTD9, CDCA2, DPYSL2, ELP3, PNOC, AC021678.2, INTS9, HMBOX1, GSR, DDHD2, AC084024.4, KAT6A, AP3M2, AC103724.3, RNU6ATAC32P, LOC102724858, FABP5, CA13, ENSG00000258256, TRIQK, NIPAL2, AZIN1,
ENSG00000253320, ENSG00000289653, EBAG9, EBAG9UORF, EXT1, ENSG00000225885, AC068228.3, ZNF572, CASC11, SLC45A4, FBXL6, SLC52A2, CPSF1, AC233992.3, PLGRKT, CD274, LINC02851, RN7SKP258, DENND4C, TUSC1, CAAP1, CHMP5, BAG1, AQP3, DCAF10,
PGM5P2, PABIR1, FXN, ENSG00000285130, IPPK, PTCH1, STX17, ENSG00000255145, AKNA, TEX48, FBXW2, B3GALT9, SPTAN1, LOC101929270, LOC124900275, REXO4, SARDH, ABCA2, MAN1B1-DT, MAN1B1, SAT1, SAT1-DT, LOC127933115, ENSG00000235587, WDR45,
ENSG00000235189, ZNF449, ZNF75D, AFF2, AC002368.1, FAM3A, MTCO3P12, MTATP8P1, MTATP6P1, ATAD3A, ENSG00000289610, KCNAB2, DNAJC11, PGD, KIAA2013, FBLIM1, LINC01772, NBPF1, UBR4, EMC1-AS1, ECE1, ENSG00000289014, ZNF436, ZNF436-AS1, LDLRAP1,
MAN1C1, MTFR1L, AL020996.1, ZNF593, RPS6KA1, ARID1A, ENSG00000290006, PHACTR4, TAF12, AL360012.1, RNU11, MATN1-AS1, LAPTM5, SERINC2, PTP4A2, LOC128031832, AL445248.1, BSDC1, S100PBP, YARS1, CLSPN, SF3A3, OXCT2P1, LOC130932201, MED8,
SZT2, ST3GAL3, ENSG00000236200, IPO13, ENSG00000288573, KIF2C, RPS8, DMBX1, EFCAB14, FOXD2, AC104170.2, OSBPL9, BTF3L4, ZFYVE9, SCP2, CZIB, CZIB-DT, MAGOH, MAGOH-DT, GLIS1, CDCP2, OMA1, AL035411.3, LINC02777, AL513493.1,
SLC35D1, AL033530.1, USP33, ZNF644, RPL5, DIPK1A, ENSG00000289544, DNTTIP2, GCLM, ENSG00000230434, PLPPR5, TRMT13, SASS6, PRMT6, AL356488.2, SCARNA2, SARS1, AMPD2, GSTM1, LRIF1, AL360270.3, CEPT1, DRAM2, DENND2D, WNT2B,
MOV10, RPS15P1, NGF-AS1, AL049825.1, VANGL1, ATP1A1, CD58, TRIM45, TENT5C, TENT5C-DT, SEC22B, NBPF20, PEX11B, GNRHR2, RNVU1-6, ENSG00000233396, AC239799.2, NBPF12, RNVU1-8, PRKAB2, ENSG00000180867, AC242426.2, CHD1L, RNVU1-21, MIR5087,
RNVU1-3, BOLA1, ADAMTSL4, ENSG00000203804, GABPB2, CDC42SE1, TIPE2, RFX5, RFX5-AS1, TDRKH, TDRKH-AS1, THEM4, S100A11, SLC39A1, CREB3L4, AL358472.3, JTB, JTB-DT, PMVK, AL451085.1, PYGO2, ENSG00000271380, SHC1, CKS1B, ENSG00000289103,
ADAM15, GBA1LP, GBA1, SCAMP3, CLK2, RIT1, RXFP4, SEMA4A, PMF1, PMF1-BGLAP, MIR9-1HG, NAXE, SH2D2A, NTRK1, ARHGEF11, ENSG00000286005, F11R, DEDD, USP21, AL590714.1, PPOX, ENSG00000290115, FMO9P, TADA1, MPC2,
DCAF6, TIPRL, SCYL3, ABL2, SOAT1, TOR1AIP1, AL353708.3, CEP350, AL353708.1, ENSG00000230124, KIAA1614, STX6, MR1, IER5, ENSG00000289589, GLUL, CDC73, PTPN7, RABIF, KLHL12, SNRPE, RBBP5, LEMD1-AS1, CR1, HHAT,
LINC00467, ENSG00000287033, NEK2, NEK2-DT, AC092803.4, ENSG00000237980, NSL1, TATDN3, RPLP0P5, MARK1, MIA3, DISP1, CCDC185, DEGS1, LBR, H3-3A, ENSG00000272562, ENSG00000289348, STUM, ITPKB-IT1, LOC124904530, COQ8A, ENSG00000237193, JMJD4, SNAP47,
H2AC25, H2BC26, TMEM78, CCSAP, NUP133, ENSG00000223635, COG2, GNPAT, FSAF1, MAP10, MAP3K21, COA6, COA6-AS1, ENSG00000289057, B3GALNT2, NID1, LGALS8, MTR, MAP1LC3C, DESI2, HNRNPU, BX323046.1, DRC8, LINC01743, ZNF695,
ZNF670, ZNF496, ZNF496-DT, ENSG00000289728, NLRP3, ZNF672, RBM17, SFMBT2, ENSG00000278982, KIN, ATP5F1C, FAM107B, MEIG1, MINDY3, PLXDC2, LOC124902388, DNAJC1, ENSG00000284951, PDSS1, SELENOOLP, ENSG00000279212, ZNF438, KIF5B, ZNF37A, ENSG00000283930,
BMS1, RASSF4, TMEM72-AS1, AL353801.3, MARCHF8, PRKG1, ENSG00000289592, DNAJB12, ENSG00000272692, ANKRD22, HTR7, FRA10AC1, ZNF518A, AC021037.1, ZDHHC16, EXOSC1, PI4K2A, ENTPD7, AL133353.1, ERLIN1, RNU6-1231P, NT5C2, AL121929.3, GSTO1, TCF7L2,
CACUL1, EDRF1, BCCIP, UROS, PTPRE, PPP2R2D, AL360181.1, RIC8A, MIR6743, RNH1, LMNTD2-AS1, SMPD1, RRP8, ILK, AC091564.2, MRPL17, SBF2-AS1, LINC02709, LINC02547, BMAL1, ENSG00000290083, SAAL1, ENSG00000255254, HPS5, GTF2H1,
LDHA, TSG101, ENSG00000289499, UEVLD, TMEM86A, ZDHHC13, ENSG00000171714, MPPED2, ENSG00000254537, NAT10, TRIM44, ATG13, HARBI1, PACSIN3, NR1H3, ACP2, SLC39A13, PSMC3, MTCH2, SERPING1, SELENOH, ENSG00000254732, LINC02739, ENSG00000255139, MS4A6A,
ROM1, EML3, TMEM179B, AP001160.3, LGALS12, AP000753.1, ENSG00000270269, ATL3, TRPT1, NUDT22, FKBP2, LOC114841035, BAD, GPR137, LINC02724, CDC42EP2, SIPA1, SNX32, BANF1, EIF1AD, PACS1, AP006287.2, SYT12, CLCF1, ENSG00000256514,
AP003419.3, RAD9A, DHCR7, P2RY2, LOC124902709, UCP2, SNORD15A, AP003119.1, RAB30, YAP1, YAP1-DT, BIRC2, ENSG00000288833, SLC35F2, POU2AF3, CFAP68, FDXACB1, ENSG00000258529, DLAT, PIH1D2, NKAPD1, RBM7, C11orf71, ENSG00000255663, PCSK7,
RNF214, KMT2A, AP004609.1, NLRX1, TBCEL, UBASH3B, GRAMD1B, ROBO3, SLC37A2, FOXRED1, SRPRA, ENSG00000242444, TAPBPL, CD27-AS1, FAM86FP, AC092745.5, LINC02367, DUSP16, ARHGDIB, PLEKHA5, AC008250.2, KRAS, ITPR2, BMAL2, MRPS35,
ENSG00000256377, ERGIC2, SINHCAF, FLJ13224, AMN1, AMN1-AS1, FGD4, AC009248.2, SLC38A1, VDR, SLC11A2, FIGNL2-DT, CSAD, ZNF740, RARG, SP1, AC076968.1, ENSG00000144785, CNPY2, PTGES3, HSD17B6, PRIM1, RASSF3, TMBIM4, ENSG00000228144,
CAND1, CPM, PTPRB, E2F7, ENSG00000258179, DUSP6, AC010201.3, TMPO, TMPO-AS1, SCYL2, DEPDC4, CHPT1, AC010205.1, HSP90B1, TTC41P, MIR3652, UQCC6, APPL2, CKAP4, PWP1, GLTP, AC007834.1, ENSG00000279360, ARPC3, RFC5,
CIT, OASL, CAMKK2, AC084018.1, PSMD9, ENSG00000256950, AC069503.4, CLIP1, MPHOSPH9, MTRFR, CCDC92, ZNF664, ENSG00000274874, NCOR2, PXMP2, POLE, ENSG00000256632, ZMYM2, ENSG00000289235, SKA3, MRPL57, PARP4, LINC00543, POMP, ENSG00000289569,
RFC3, CCDC169, CCDC169-SOHLH2, CCNA1, H2ACP1, VWA8, VWA8-AS1, DGKH, ITM2B, RCBTB2, ENSG00000289900, TRIM13, ENSG00000186047, ENSG00000250299, ENSG00000273784, PCDH9, KCTD12, DNAJC3, DNAJC3-DT, AL359502.2, TEX30, TUBGCP3, PARP2, AL355075.4, RPPH1,
PNP, ANG, RNASE4, ENSG00000259171, OXA1L, OXA1L-DT, LRP10, HAUS4, MIR4707, ENSG00000280129, HOMEZ, BCL2L2, BCL2L2-PABPN1, SDR39U1, ENSG00000258744, SPTSSA, PPP2R3C, ENSG00000251363, KLHL28, TOGARAM1, RPS29, VCPKMT, GCH1, SOCS4, WDHD1,
ARID4A, PSMA3-AS1, TIMM9, KIAA0586, PCNX4, PCNX4-DT, ZBTB25, ZBTB1, HSPA2-AS1, PIGH, ACTN1, SRSF5, RPS6KL1, ACYP1, ZC2HC1C, NEK9, AL049780.2, TMED10, AL691403.2, AF111167.1, ENSG00000289340, SPTLC2, SEL1L, EML5, AL135818.1,
CHGA, ITPK1, SYNE3, BEGAIN, TNFAIP2, ENSG00000259717, ENSG00000289917, EIF5, ENSG00000291313, ZFYVE21, XRCC3, AL132712.1, SIVA1, GPR132, ENSG00000258628, DPH6, DPH6-DT, MEIS2, ENSG00000288808, BMF, RPLP0P10, AC020658.2, RPUSD2, MAPKBP1, HAUS2,
LRRC57, ENSG00000285942, TUBGCP4, ZSCAN29, SQOR, RSL24D1, ENSG00000289948, AC084781.1, VPS13C, ENSG00000259251, HERC1, TRIP4, DIS3L, DIS3L-AS1, SMAD3, C15orf61, IQCH-AS1, FEM1B, ENSG00000260657, THAP10, LRRC49, PKM, LOC124903523, ENSG00000275527, PRMT2IP,
SNX33, IMP3, CIB2, MESD, HOMER2, UBE2Q2P1, LINC00933, ENSG00000254779, LOC105370947, ENSG00000291159, AEN, ISG20, AP3S2, GDPGP1, CIB1, ENSG00000284626, ENSG00000275674, SLCO3A1, CHSY1, SNRPA1, SNRPA1-DT, UNKL, MAPK8IP3, MEIOB, TBL3,
ENSG00000277602, CCNF, PRSS33, ENSG00000289222, PAQR4, AC108134.3, ZNF174, ZSCAN32, TRAP1, ENSG00000288935, ENSG00000285952, ROGDI, GSPT1, MRTFB, BFAR, ENSG00000260430, TMC5, AC130456.4, ENSG00000258186, ENSG00000291073, USP31, RBBP6, SULT1A1, TUFM, RABEP2,
ALDOA, AC093512.1, PPP4C, TBX6, PRR14, FBRS, ENSG00000280211, LOC100421259, ENSG00000260889, SIAH1, CHD9, RBL2, BBS2, HERPUD1, ADGRG3, KATNB1, CNOT1, CIAO2B, CES2, CTCF, LOC100505942, ACD, EDC4, COG4, SF3B3,
SNORD111, IST1, HP, AC099508.1, OSGIN1, TAF1C, LINC02139, COX4I1, EMC8, AC092723.5, ZFPM1, SLC22A31, ENSG00000287351, ZNF276, FANCA, MC1R, SGSM2, TSR1, ENSG00000289388, CLDN7, TMEM102, CD68, WRAP53, TP53, HES7,
AC002091.1, SLC46A1, TRAF4, AC010761.2, DHRS13, PHF12, ENSG00000263370, C17orf75, CCL8, RFFL, AP2B1, AC243829.1, ENSG00000275839, MIEN1, NR1D1, IGFBP4, CCR7, JUP, NKIRAS2, DNAJC7, STAT3, ATP6V0A1, PSMC3IP, AC067852.5, PSME3,
PTGES3L-AARSD1, RUNDC1, PTGES3L, DHX8, DUSP3, G6PC3, FZD2, GFAP, PLCD3, RPRML, ENSG00000291209, NPEPPS, TBKBP1, MBTD1, UTP18, AKAP1, AKAP1-DT, MPO, GDPD1, CD79B, ENSG00000285947, PRR29, SNORD104, SNHG25, SNORA50C,
ENSG00000281311, ENSG00000227036, DNAI2, TSEN54, RNF157, SEC14L1, SNHG20, TK1, AFMID, CYTH1, ENGASE, LINC01979, CEP131, SLC38A10, ACTG1, GCGR, MAFG-AS1, DUS1L, FASN, SECTM1, CYBC1, AC132938.6, ENSG00000262001, ZBTB14, MPPE1,
AP001269.4, AP005264.1, AC091588.2, NPC1, IMPACT, SS18, MAPRE2, ZSCAN30, ZNF271P, AC011815.1, ELP2, SLC39A6, ENSG00000288917, SMAD2, C18orf32, AC100778.3, MIR1539, ME2, FECH, NARS1, ENSG00000267396, KDSR, KDSR-DT, TIMM21, FBXO15,
LOC107985177, ZNF516, ZNF516-DT, ZNF236, ZNF236-DT, MBP, HSBP1L1, TPGS1, ENSG00000266933, MISP, PRTN3, ELANE, CIRBP, DAZAP1, REEP6, PCSK4, MBD3, AC012615.2, MIR1909, ADAT3, SCAMP4, TIMM13, ZNF556, TLE2, MAP2K2,
AC011498.1, NDUFA11, VMAC, ENSG00000267314, ENSG00000267740, ALKBH7, GTF2F1, ENSG00000214347, MIR6790, SLC25A23, CD209, ELAVL1, ENSG00000289255, RAB11B, MIR4999, RAB11B-AS1, ZNF121, ZNF561, ZNF561-AS1, FBXL12, UBL5, EIF3G, ICAM1, ICAM4, KEAP1,
CDKN2D, YIPF2, TIMM29, PRKCSH, ODAD3, ZNF627, ZNF833P, ZNF441, ZNF709, ENSG00000269755, CALR, GADD45GIP1, MISP3, MIR1199, ENSG00000266913, ADGRE2, CYP4F3, ENSG00000269243, MED26, ENSG00000141979, ANKLE1, RPL18A, GDF15, FKBP8, TMEM161A,
ZNF101, ZNF253, ZNF430, ZNF100, ZNF724, ZNF675, TSHZ3, ENSG00000267662, NUDT19, ENSG00000267475, ZNF302, SCGB2B2, ENSG00000279329, GRAMD1A, ENSG00000269303, ENSG00000288942, GAPDHS, ZNF146, ZNF565, ZNF529, ZNF529-AS1, ZNF567, ENSG00000225975, ZNF527, GGN,
SPRED3, PAK4, ZNF780B, BLVRB, SPTBN4, NUMBL, SNRPA, ACTMAP, CYP2S1, TMEM91, ENSG00000255730, CEACAM6, RPS19, ARHGEF1, GSK3A, ENSG00000279539, ENSG00000268643, MEGF8, PHLDB3, ZNF575, SMG9, ZNF235, PVR, ENSG00000252200, PPP1R13L,
SNRPD2, IRF2BP1, LOC93429, IGFL2-AS1, HIF3A, CCDC9, AC008532.1, KPTN, ENSG00000268061, SYNGR4, TMEM143, RRAS, LOC105372435, IL4I1, ATF5, NUP62, SIGLEC12, ZNF649, ZNF615, ZNF616, ZNF320, NLRP12, LENG1, LENG8, LENG8-AS1,
EPS8L1, ENSG00000267110, AC010327.5, AC010327.7, EPN1, AC008735.2, ZNF264, RPS5, MIR4754, ZNF446, AC012313.7, TMEM18, TMEM18-DT, TRAPPC12, ADI1, LOC124907725, RNASEH1, RNASEH1-DT, ENSG00000286905, ITGB1BP1, CPSF3, ROCK2, ENSG00000224220, AGBL5, AGBL5-AS1,
GTF3C2, GTF3C2-AS2, LBH, YIPF4, NDUFAF7, CEBPZ, RMDN2, ENSG00000235848, SRSF7, GEMIN6, MAP4K3, MAP4K3-DT, DYNC2LI1, MSH2, KCNK12, CHAC2, CIMIP6, ENSG00000270569, MXD1, WBP1, TTC31, CCDC142, KCMF1, TMEM150A, GNLY,
EIF2AK3, TMEM127, CIAO1, CNGA3, TSGA10, LIPT1, ENSG00000273155, ZC3H8, DBI, C2orf76, SAP130, ORC4, MBD5, LINC01931, RBM43, FMNL2, UPP2, MARCHF7, AC009961.1, FIGN, SPC25, LOC105373742, LINC01305, CHN1, HOXD8,
PDE11A, MIR4437, ENSG00000289389, ITGA4, INPP1, ENSG00000233766, CCDC150, ENSG00000282836, SEPHS1P6, C2orf69, LOC101927687, SPATS2L, SNORD70B, INO80D, ENSG00000227946, PLEKHM3, AC068051.1, ATIC, CXCR2, AAMP, PNKD, ENSG00000290097, SP140L, MIR1244-1, GPC1,
HDLBP, SEPTIN2, D2HGDH, AC114730.1, SOX12, SIRPB2, CDS2, PCNA, RPS15AP1, XRN2, AL117332.1, PYGB, FRG1CP, ENSG00000291100, TTLL9, POFUT1, PLAGL2, ACSS2, EDEM2, MTCL2, TTI1, RPRD1B, ENSG00000235408, LPIN3, JPH2,
OSER1, OSER1-DT, PKIG, DBNDD2, ACOT8, ZSWIM3, SLC9A8, UBE2V1, AURKA, CSTF1, RAE1, STX16, STX16-NPEPL1, PRELID3B, CHRNA4, HELZ2, SAMD10, ENSG00000275945, LINC00113, EVA1C, IFNAR2, IFNAR2-IL10RB, ENSG00000289939, ENSG00000159216, CBR3,
CBR3-AS1, SIM2, HLCS, VPS26C, AP001412.1, ENSG00000205622, ABCG1, LRRC3, LRRC3-DT, HDHD5, HDHD5-AS1, RN7SL843P, BCL2L13, MICAL3, SNAP29, PI4KA, ENSG00000284630, PRAME, PRAME-AS, ENSG00000211673, SPECC1L, ENSG00000215464, SPECC1L-ADORA2A, RHBDD3, EWSR1,
NF2, SEC14L6, ENSG00000225774, SMTN, DEPDC5, ENSG00000285404, MPST, TST, PDXP-DT, PDXP, LGALS1, SUN2, TAB1, ENSG00000272834, ACO2, ENSG00000226989, NUP50, NUP50-DT, TRCR1, TAFA5, ZBED4, ALG12, CRELD2, PIM3, DENND6B,
CIMAP1B, THUMPD3, AC026191.1, TADA3, ARPC4, ARPC4-TTLL3, PRRT3, LOC102723663, HDAC11, HDAC11-AS1, CHCHD4, TMEM43, XPC, LSM3, SATB1, ENSG00000228956, NKIRAS1, NR1D2, ENSG00000271943, RBMS3, RBMS3-AS3, ARPP21, ULK4, POMGNT2, LIMD1,
FYCO1, ENSG00000288717, ALS2CL, NME6, ENSG00000289043, SHISA5, NICN1, ENSG00000283189, ENSG00000272762, WDR82, GLT8D1, SPCS1, CCDC66, APPL1, HESX1, ENSG00000174840, AC092418.2, PXK, MITF, SHQ1, CNTN3, PROS1, TFG, RPL24, ENSG00000244119,
CD47, RABL3, GTF2E1, EAF2, IQCB1, CASR, FAM162A, DAGARR, CHST13, ENSG00000244300, LOC124900558, RAB7A, UBA5, ACAD11, RNU6-678P, AMOTL2, ENSG00000286396, MRAS, AC117383.1, MBNL1-AS1, IQCJ-SCHIP1, PPM1L, ENSG00000260572, SKIL, ABCF3
